# Sulfur Amino Acid Transmembrane Transporter Activity (GO:0000099)

Organism: Homo sapiens
Source: Enrichr library GO Molecular Function 2026
Set type: genes annotated to a Gene Ontology molecular function
Resource: http://www.geneontology.org/

Genes (9):
SLC25A13 CTNS SLC1A4 MFSD12 SLC25A12 SLC7A9 SLC3A1 SLC7A11 SLC1A1
